regulation of axon extension (GO:0030516)
Rattus norvegicus, miEAA, GO Annotations indirect mature

microRNAs (7):
- rno-miR-503-5p
- rno-miR-206-3p
- rno-miR-124-3p
- rno-let-7d-5p
- rno-miR-10b-5p
- rno-miR-134-5p
- rno-miR-376b-5p
